toe
Homo sapiens, Harmonizome dataset TISSUES Text-mining Tissue Protein Expression Evidence Scores

1. Any of the five digits of the foot. 2. The anterior part of a horse's hoof. (BRENDA Tissue and Enzyme Source Ontology, BTO_0002348)

Set type: tissue
Association: protein-tissue associations from automated text-mining of biomedical literature
Measurement: association by text-mining

Genes (289):
ACVR1, LGI4, AMIGO2, LMBR1, TOE1, EP300, FGFR2, MAU2, SLC29A3, SUPT4H1, CREBBP, NAA11, ADAM22, CAB39L, TNNC2, ANKLE2, HOXA13, PRX, MTMR2, TTN, NFYB, TRIM47, SLC36A2, NOG, KLHL27,
FGD4, ZNF469, HAP1, BMP4, DLX6, PCDH18, KAT6B, FZD6, PRDM5, HSF4, LY6D, KRT34, SH3TC2, HINT1, KIF7, POU3F1, RPTOR, SRPK1, SBF2, TNNT2, TPM1, CKAP2, MYOZ1, KRT6B, MYH7,
DLX5, KRT31, DNAJC15, GLI3, ADAR, TWIST1, LAX1, FGFR3, HOXD8, HOXD13, HOXC13, GGA1, TGM6, PTPN9, MEF2A, MSX1, ARID1B, DERL1, ZCCHC7, TBX15, TMEM132D, STRADA, MPIG6B, CRIP1, GLYAT,
CLTRN, TNFRSF11A, BCS1L, SUGP1, GDAP1, KRT16, ATP6V0C, TSKU, KRT84, CFL1, FIG4, DKK4, MYBPC1, EGR2, HOXD12, RCN1, EFNB1, CHD1L, TGFBR1, MFRP, TGM5, INS, ZBTB7A, PIAS2, NR2F6,
HRC, TEAD2, TBX4, COL11A2, ACAP3, KRT6A, PER1, EEF1A1P6, KDELR1, FGFR1, DPT, ACVR1C, TMEFF2, BEAN1, MSTN, ALX4, SHH, OLFM4, SMS, ADGRL4, CARD16, NOTCH1, HSD17B4, PMP22, BTD,
RPGRIP1L, HP, COL11A2P1, FKBP1A, WRNIP1, HPR, RXRA, CAMP, HOXD10, HOXD11, PTGS2, MT1A, APLP1, FNDC3A, CHIA, SHB, SOX18, EEF1A1, LAMA3, SERPINB6, TGM1, KRT81, LSR, MSX2, CHST14,
DYNLL1, CBLIF, CRNN, PTPN2, FHL1, IL1B, RGMB, PDHX, LGI1, HNRNPU, FLNA, GNAS, TBX2, GDF5, GRHL1, IGLV2-8, FAM120A, KRT86, PRRC2A, LTA4H, BOC, NPEPPS, MAVS, HM13, HBA2,
MLNR, EPHA3, ALDH1A2, AKR1B1, ARSB, DBT, SLITRK1, WRN, MLC1, S100A10, RHEB, NR1I2, PCSK2, BCHE, SATB1, ENPP1, CTRL, NPB, ANKLE1, SNCG, SEM1, CDC20, THOP1, LMNA, DMRTA1,
PRL, PPIG, CLEC3B, OR4F29, MTM1, TRPC5, CLEC2A, HOXA1, HSPB1, VAPA, ATP2A1, BMP3, TRDN, MLX, NEFL, ALPP, VSX2, PCSK6, SLC3A1, PAFAH1B1, IVL, S100A9, HSD17B1, TBX3, HBA1,
PER2, CAPNS1, MBP, TGFBR2, PRODH, FXYD1, SMAD5, FBN2, HEY1, RAB3D, FZD1, CYP11B1, MYEF2, KCNN4, KRT5, MFN2, IMMT, NDRG1, SALL4, IDUA, TGM4, CLDN11, JMJD6, CHRD, FSCN3,
GP2, PKD1P6, HADHA, TBX5, ADAMTS2, EFNA5, MEFV, SRI, FSCN2, PRSS21, KRT10, TOP3A, MPZ, GPANK1, COL6A1, KRT1, NDUFAB1, TNFRSF1B, HOXA9, EPHB2, PTER, OSTC, CYP1A2, CCL8, DNAH8,
PARP1, ABCB4, HSPA4, UBE2H, PRNP, LRSAM1, EWSR1, GRN, LBR, SARS1, EPHA4, FBXO17, MICA, AGO2
